microRNA set: RP5-963E22.5
Species: Homo sapiens
Database: miEAA, NPInter mature

microRNAs (1):
hsa-miR-106a-3p
